Organism: Mus musculus
Source: miEAA, miRTarBase mature

microRNAs (11):
mmu-miR-1192, mmu-miR-153-3p, mmu-miR-329-3p, mmu-miR-362-3p, mmu-miR-466f-3p, mmu-miR-466i-3p, mmu-miR-466l-3p, mmu-miR-466m-3p, mmu-miR-466o-3p, mmu-miR-495-3p, mmu-miR-742-3p

microRNA set: Skint7
